microRNA set: vacuolar transport
Species: Homo sapiens
Database: miEAA, miRPathDB GO Biological process mature

microRNAs (8):
- hsa-miR-195-5p
- hsa-miR-15b-5p
- hsa-miR-424-5p
- hsa-miR-15a-5p
- hsa-miR-497-5p
- hsa-miR-3659
- hsa-miR-93-5p
- hsa-miR-9-5p
